creatine kinase activity
Canis lupus familiaris, Gene Ontology annotations

Catalysis of the reaction: ATP + creatine = N-phosphocreatine + ADP + 2 H+.

Identifier: GO:0004111
Parent terms: is a kinase activity; is a phosphotransferase activity, nitrogenous group as acceptor
Aspect: molecular function
Evidence codes: IBA biological aspect of ancestor; IEA electronic annotation; ISS sequence or structural similarity

Genes annotated directly (3):
- CKM (creatine kinase, M-type): enables, IEA; ISS; IBA
- LOC100686502 (creatine kinase B-type-like): enables, IEA
- LOC100855552 (creatine kinase B-type): enables, IEA; ISS; ISS (occurs in brown adipose tissue; positively regulates adaptive thermogenesis; part of futile creatine cycle); IBA

Genes annotated directly: enables, IEA; IBA (4):
A0A8I3NEC6, A0A8I3MET3, CKMT2, LOC478277
